Gene set: Dynamin-type guanine nucleotide-binding (G) domain
Species: Homo sapiens
Database: Harmonizome dataset InterPro Predicted Protein Domain Annotations
Link: https://www.ebi.ac.uk/interpro/entry/IPR030381
Set type: protein domain
Association: protein-protein domain associations by sequence similarity to domain signatures
Measurement: association by computational motif search

Genes (14):
EHD2, DNM2, MFN1, EHD3, OPA1, MFN2, MX1, EHD1, SRL, DNM3, DNM1, DNM1L, MX2, EHD4
